GO term: negative regulation of cell adhesion involved in substrate-bound cell migration
Species: Canis lupus familiaris
Database: Gene Ontology annotations
Description: The disassembly of adhesions at the front and rear of a migrating cell. At the leading edge, adhesion disassembly accompanies the formation of new protrusions; at the cell rear, it promotes tail retraction.
Identifier: GO:0006933
Synonyms: substrate-bound cell migration, cell release from substrate
Parent terms: is a negative regulation of cell adhesion; part of substrate-dependent cell migration
Aspect: biological process
Evidence codes: IEA electronic annotation

Genes annotated directly (1):
- PTPRC (protein tyrosine phosphatase receptor type C): involved in, IEA
